Organism: Homo sapiens
Source: Orphanet rare diseases and associated genes

Associated genes (1):
- SMARCA2 (SWI/SNF related BAF chromatin remodeling complex subunit ATPase 2): disease-causing germline mutation(s), PMID:32694869

Disease: SMARCA2-related blepharophimosis-intellectual disability syndrome
A rare, genetic, syndromic intellectual disability disorder characterized by global developmental delay, often with severe hypotonia and limited mobility, intellectual disability (mild to severe) with absent or significantly impaired speech and behavioral problems. Craniofacial features include blepharophimosis, epicanthal folds, sparse eyebrows and eyelashes, broad nasal bridge, short nose with downturned tip, open mouth with thin upper vermillion, and abnormal ears.
Identifier: ORPHA:637013
Parent terms: is a Blepharophimosis-intellectual disability syndrome
